# NF-kappaB p50/p65 complex

Organism: Sus scrofa
Source: Gene Ontology annotations
Aspect: cellular component
Evidence codes: IBA biological aspect of ancestor; IEA electronic annotation

A heterodimer of NF-kappa B p50 and p65 subunits.

Genes annotated directly (2):
- NFKB1 (nuclear factor kappa B subunit 1): part of, IBA; IEA
- RELA (RELA proto-oncogene, NF-kB subunit): part of, IBA; IEA

Identifier: GO:0035525
Synonyms: NF-kappa B1/p65 complex; NF-kappa B1/RelA complex; NF-kappa p50/RelA complex
Parent terms: is a NF-kappaB complex
